MPO Gene-Phenotype Associations
Organism: Mus musculus (genes given as human orthologs)
Source: Harmonizome
observed phenotypes of transgenic mice collected from mouse phenotyping studies

## decreased respiratory motile cilia number
reduced number of the multiple epithelial tiny, motile hair-like projections, which have a variable arrangement of axonemal microtubules, contains molecular motors, and beat with a characteristic whip-like pattern that promote transport of fluids and other cells across the epithelium of the respiratory tract (Mammalian Phenotype Ontology, MP_0011053)
Genes: CBY1, FOXJ1

## absent superior cervical ganglion
lack of the group of neurons that is the largest of the sympathetic trunk; normally lies at the base of the skull and innervates the head and neck (Mammalian Phenotype Ontology, MP_0001014)
Genes: GFRA3, NGF, RET

## decreased liver free fatty acids level
reduced liver concentration of the fatty acids which occur in plasma as a result of lipolysis in adipose tissue or when plasma triacyglycerols are taken into tissues (Mammalian Phenotype Ontology, MP_0010360)
Genes: CD36, PLIN5, SRA1, TNF

## decreased osteoid volume
reduction in the amount of space occupied by newly formed organic bone matrix secreted by osteoblasts (Mammalian Phenotype Ontology, MP_0010927)
Genes: NACA

## abnormal stomach pyloric antrum morphology
any structural anomaly of the area at the bottom of the stomach on the caudal side of the pyloric canal that contains gastrin-producing G cells, which stimulate acid production, and the luminal pH-sensitive population of somatostatin-producing D cells (Mammalian Phenotype Ontology, MP_0010790)
Genes: SPDEF

## aortic elastic tissue lesions
focal pathological changes in the elastic lamella of the muscular layer of the main trunk of the arterial system (Mammalian Phenotype Ontology, MP_0002964)
Genes: FBN1, SLC2A10

## abnormal organ of corti supporting cell differentiation
atypical production of or inability to produce the highly differentiated epithelial cells with distinctive morphological features that surround the hair cells in the organ of Corti (Mammalian Phenotype Ontology, MP_0008304)
Genes: FGFR3, NR2F1, POU4F3

## impaired contractility of jejunal smooth muscle
inability or reduced ability of the jejunal smooth muscle to shorter or to develop increased tension (Mammalian Phenotype Ontology, MP_0004006)
Genes: SMTN

## decreased mitochondrial proliferation
reduction in the expansion rate of the cellular organelles responsible for energy production by division (Mammalian Phenotype Ontology, MP_0006039)
Genes: UCP2

## persistence of medial edge epithelium during palatal shelf fusion
palatal shelves meet at the midline during development but do not adhere along the medial edge epithelia, and fail to form the midline epithelial seam (Mammalian Phenotype Ontology, MP_0009889)
Genes: APAF1, SNAI2, TGFB3

## progressive hair loss
thinning of hair (coat) over time, usually in a defined pattern, until entirely gone with no recurrent growth (Mammalian Phenotype Ontology, MP_0009004)
Genes: E2F2, GLI2, HR, SCD, TMPRSS6

## parietal capsular epithelium metaplasia
a metaplastic change or transformation of the single layer of the parietal epithelium of Bowman's capsule from the normal structural appearance of simple squamous epithelium to a cuboidal or low columnar epithelium; also referred to as a prominent parietal epithelium (Mammalian Phenotype Ontology, MP_0011502)
Genes: BCL2, CPB2

## abnormal subendocardium layer morphology
any structural anomaly of the layer of loose fibrous tissue located between the endocardium and myocardium which contains the nerves and the impulse-conducting system (Purkinje fibers) of the heart (Mammalian Phenotype Ontology, MP_0010546)
Genes: COL3A1

## abnormal klrg1+ cd8 alpha beta t cell number
anomaly in the number of CD8+ alpha beta T cells that express KLRG1, a marker of effector and memory T cells (Mammalian Phenotype Ontology, MP_0013153)
Genes: BACH2

## maxillary shelf hypoplasia
underdevelopment, usually due to a deficiency in the number of cells, of the bony projection of the maxilla that normally fuses with palatine shelf to form secondary (hard) palate (Mammalian Phenotype Ontology, MP_0009898)
Genes: EDNRB, MN1, PRRX1, RSPO2

## common truncal valve
a single outflow tract valve that opens into the truncus arteriosus that is frequently present in cases of truncus arteriosus septation defects (Mammalian Phenotype Ontology, MP_0010589)
Genes: PAX3, SEMA3C, VANGL2

## increased interferon-alpha secretion
increase in the production or release of one of the type I interferons produced by peripheral blood leukocytes or lymphoblastoid cells that has antiviral activity and activates natural killer cells and B cells (Mammalian Phenotype Ontology, MP_0008562)
Genes: DHX58, TANK, UNC93B1

## abnormal schwann cell proliferation
any anomaly in the ability of a Schwann cell to undergo rapid expansion by cell division (Mammalian Phenotype Ontology, MP_0011905)
Genes: CHST14, EGR2, PMP22

## delayed intestine development
slowed progression to a structurally mature intestine (Mammalian Phenotype Ontology, MP_0000478)
Genes: ERCC5, FOXL1, IGF2BP1, NKX2-3, PEX5

## absent epidermis stratum spinosum
absence of the layer of polyhedral cells in the epidermis; shrinkage and adhesion of these cells gives a spiny or prickly appearance (Mammalian Phenotype Ontology, MP_0009614)
Genes: TP63

## cellular necrosis
pathologic death of cells, usually from irreversible damage (Mammalian Phenotype Ontology, MP_0000316)
Genes: CSK, GPX1, GSTZ1, PSTPIP2, TTN

## abnormal orbitofrontal cortex morphology
any structural anomaly of the region of the cerebral cortex covering the basal surface of the frontal lobes; this region normally controls emotion and decision making (Mammalian Phenotype Ontology, MP_0004170)
Genes: MECP2

## increased myocardial fiber number
increased number of the terminally differentiated, non-proliferative, cardiac muscle fibers, the multinucleated muscle cells of the heart (Mammalian Phenotype Ontology, MP_0006321)
Genes: ABL1, CDKN1B, HOPX

## increased trophoblast glycogen cell number
greater number of the glycogen-accumulating trophoblast cells that arise in the junctional zone of the placenta (Mammalian Phenotype Ontology, MP_0012108)
Genes: ESX1, PHLDA2

## abnormal pyramidal decussation morphology
any structural anomaly of the bundles of pyramidal fibers that intercross obliquely over the midline at the lower border region of the medulla oblongata (Mammalian Phenotype Ontology, MP_0009681)
Genes: BHLHE22, DCC, NTN1, UNC5C

## decreased body surface temperature
reduced degree of heat natural to skin-environment interface of a living being (Mammalian Phenotype Ontology, MP_0011015)
Genes: DGAT2, OPA3, PRKG1, SOD2

## absent aortic valve cusps
absence of the three fibrous triangular components and associated flaps of the aortic valve (Mammalian Phenotype Ontology, MP_0010597)
Genes: NFATC1

## presphenoid bone hypoplasia
underdevelopment or reduced size, usually due to a reduced number of cells, of the anterior part of the body of the sphenoid bone in front of the basisphenoid; it is usually a separate bone in the young or fetus, but becomes a part of the sphenoid in the adult (Mammalian Phenotype Ontology, MP_0004450)
Genes: CHRD, GSC, MKS1, MN1

## absent circulating adrenaline
absence in the circulation of a catecholamine hormone that stimulates the adrenergic receptors and causes systemic vasoconstriction and gastrointestinal relaxation, stimulates the heart, and dilates bronchi and cerebral vessels (Mammalian Phenotype Ontology, MP_0001742)
Genes: DBH, NR3C1

## decreased lung compliance
reduced ability of the lung to distend in response to pressure without disruption, usually expressed as the unit volume of change in the lung per unit of pressure (Mammalian Phenotype Ontology, MP_0010896)
Genes: AQP5, CAV1, CBY1, SFTPB

